Compound: CEBRANOPADOL
Species: Homo sapiens
Database: Probes & Drugs

Targets (5):
- OPRK1 (opioid receptor kappa 1): agonist; biochemical pActivity 8.59
- OPRD1 (opioid receptor delta 1): agonist; biochemical pActivity 7.74
- OPRM1 (opioid receptor mu 1): agonist; biochemical pActivity 9.15; cellular pActivity 8.37
- OPRL1 (opioid related nociceptin receptor 1): agonist; biochemical pActivity 8.47
- OGFRL1 (opioid growth factor receptor like 1): biochemical pActivity 8.1
